histone H4K5 acetyltransferase activity
Rattus norvegicus, Gene Ontology annotations

Catalysis of the reaction: acetyl-CoA + histone H4 L-lysine (position 5) = CoA + histone H4 N6-acetyl-L-lysine (position 5).

Identifier: GO:0043995
Synonyms: histone acetylase activity (H4-K5 specific); histone acetyltransferase activity (H4-K5 specific); histone lysine N-acetyltransferase activity (H4-K5 specific)
Parent terms: is a histone H4 acetyltransferase activity
Aspect: molecular function
Evidence codes: IEA electronic annotation; ISO sequence orthology; ISS sequence or structural similarity

Genes annotated directly (7):
- Ing3 (inhibitor of growth family, member 3): enables, ISO
- Jade1 (jade family PHD finger 1): contributes to, ISO
- Jade2 (jade family PHD finger 2): enables, ISO
- Kat6a (lysine acetyltransferase 6A): enables, ISS; IEA; ISO
- Kat7 (lysine acetyltransferase 7): enables, ISS; ISO
- Kat8 (lysine acetyltransferase 8): contributes to, ISS; ISO | enables, ISS; ISO
- Meaf6 (MYST/Esa1-associated factor 6): contributes to, ISO

Genes annotated directly: contributes to, IEA; ISO (4):
- Brd1 (bromodomain containing 1)
- Ing4 (inhibitor of growth family, member 4)
- Brpf3 (bromodomain and PHD finger containing, 3)
- Brpf1 (bromodomain and PHD finger containing, 1)
